# pyridoxal biosynthetic process

Organism: Nakaseomyces glabratus CBS 138
Source: Gene Ontology annotations
Aspect: biological process
Evidence codes: IEA electronic annotation

The chemical reactions and pathways resulting in the formation of 3-hydroxy-5-(hydroxymethyl)-2-methyl-4-pyridinecarboxaldehyde, one of the vitamin B6 compounds.

Genes annotated directly (1):
- CAGL0D04752g: acts upstream of or within, IEA

Identifier: GO:0042821
Synonyms: pyridoxal anabolism; pyridoxal biosynthesis; pyridoxal formation; pyridoxal synthesis
Parent terms: is a pyridoxal metabolic process; is a vitamin B6 biosynthetic process; is a aldehyde biosynthetic process
